# Qk

Organism: Homo sapiens
Source: miEAA, miRTarBase mature

microRNAs (2):
hsa-miR-208a-3p, hsa-miR-208b-3p
